Relations of Homo sapiens UBE2DNL in curated interaction databases, through Pathway Commons

UBE2DNL interacts with APP (BioGRID) [PMID 21832049]; DNM1 (IntAct) [PMID 19549727]; DTX3 (IntAct/BioGRID) [PMID 19549727]; EIF3F (IntAct) [PMID 19549727]; FTL (IntAct) [PMID 19549727]; MSTO1 (IntAct) [PMID 19549727]; NDUFB10 (IntAct) [PMID 19549727]; RHOXF2 (IntAct) [PMID 19549727]; RNF114 (IntAct/BioGRID) [PMID 19549727]; SAYSD1 (IntAct) [PMID 19549727]; STK11IP (IntAct) [PMID 19549727]; TK1 (IntAct) [PMID 19549727].